Organism: Caenorhabditis elegans
Source: WormEnrichr library GO Biological Process AutoRIF
Set type: genes linked to the term through PubMed papers that mention both

Genes (38):
- age-1 (Phosphatidylinositol 3-kinase age-1)
- anmt-1 (Nicotinamide N-methyltransferase)
- atf-4 (Transcription factor atf-4 homolog)
- atfs-1 (Stress activated transcription factor atfs-1)
- bli-3 (Dual oxidase 1)
- chn-1 (E3 ubiquitin-protein ligase CHIP)
- clk-1 (NADPH-dependent 3-demethoxyubiquinone 3-hydroxylase, mitochondrial)
- daf-16 (Forkhead box protein O)
- daf-2 (Insulin-like receptor subunit beta;Protein kinase domain-containing protein;receptor protein-tyrosine kinase)
- dpy-21 (Lysine-specific demethylase 9)
- duox-2 (NAD(P)H oxidase (H2O2-forming))
- dyn-1 (Dynamin)
- eat-2 (Neuronal acetylcholine receptor subunit eat-2)
- exc-4 (Chloride intracellular channel exc-4)
- exl-1 (Chloride intracellular channel exl-1)
- glr-1 (Glutamate receptor 1)
- hif-1 (Hypoxia-inducible factor 1;PAS domain-containing protein)
- hsf-1 (Heat shock transcription factor hsf-1)
- hsp-70 (Heat shock protein 70)
- ins-1 (Insulin-like peptide INSL5)
- lig-4 (DNA ligase IV)
- lite-1 (High-energy light unresponsive protein 1)
- mel-26 (Protein maternal effect lethal 26;Protein roadkill)
- mgl-1 (G-protein coupled receptors family 3 profile domain-containing protein;putative metabotropic glutamate receptor mgl-1)
- nhr-86 (Nuclear hormone receptor family member nhr-86)
- nprl-2 (Nitrogen permease regulator 2)
- set-1 (Histone-lysine N-methyltransferase set-1;SET domain-containing protein)
- set-16 (PHD-type domain-containing protein)
- set-2 (Histone-lysine N-methyltransferase set-2)
- set-4 (Histone-lysine N-methyltransferase Suv4-20)
- skn-1 (BZIP domain-containing protein;Protein skinhead-1)
- tax-2 (Cyclic nucleotide-binding domain-containing protein)
- tiar-2 (RRM domain-containing protein)
- tir-1 (ADP-ribosyl cyclase/cyclic ADP-ribose hydrolase;NAD(+) hydrolase tir-1;Sterile alpha and TIR motif-containing protein 1)
- ubc-18 (Ubiquitin-conjugating enzyme E2 ubc-18)
- ubc-20 (UBC core domain-containing protein)
- ubc-22 (UBiquitin Conjugating enzyme)
- unc-49 (Gamma-aminobutyric acid receptor subunit beta;Neur_chan_memb domain-containing protein;Neurotransmitter-gated ion-channel ligand-binding domain-containing protein;Neurotransmitter-gated ion-channel transmembrane domain-containing protein;uncharacterized protein)

Gene set: response to amino acid (GO:0043200)
